# Hereditary pyropoikilocytosis

Organism: Homo sapiens
Source: Enrichr library DisGeNET
Set type: genes associated with a disease
Resource: https://www.disgenet.org

Genes (36):
- ALPL (alkaline phosphatase, biomineralization associated)
- ALPP (alkaline phosphatase, placental)
- APC (APC regulator of Wnt signaling pathway)
- ASRGL1 (asparaginase and isoaspartyl peptidase 1)
- ATHS (atherosclerosis susceptibility (lipoprotein associated))
- ATRNL1 (attractin like 1)
- BRAF (B-Raf proto-oncogene, serine/threonine kinase)
- CAT (catalase)
- CCL27 (C-C motif chemokine ligand 27)
- CDKN2A (cyclin dependent kinase inhibitor 2A)
- CDX2 (caudal type homeobox 2)
- COL1A1 (collagen type I alpha 1 chain)
- COL1A2 (collagen type I alpha 2 chain)
- EGFR (epidermal growth factor receptor)
- ENPP1 (ectonucleotide pyrophosphatase/phosphodiesterase 1)
- GATA4 (GATA binding protein 4)
- HES1 (hes family bHLH transcription factor 1)
- IH (Hemihypertrophy)
- KRAS (KRas proto-oncogene, GTPase)
- MAPK3 (mitogen-activated protein kinase 3)
- MLH1 (mutL homolog 1)
- NAT10 (N-acetyltransferase 10)
- OTUD4 (OTU deubiquitinase 4)
- PDLIM3 (PDZ and LIM domain 3)
- QTRT1 (queuine tRNA-ribosyltransferase catalytic subunit 1)
- SCGB3A1 (secretoglobin family 3A member 1)
- SCN4A (sodium voltage-gated channel alpha subunit 4)
- SFRP1 (secreted frizzled related protein 1)
- SLPI (secretory leukocyte peptidase inhibitor)
- SOX17 (SRY-box transcription factor 17)
- SOX9 (SRY-box transcription factor 9)
- SPTA1 (spectrin alpha, erythrocytic 1)
- SPTB (spectrin beta, erythrocytic)
- SYNE1 (spectrin repeat containing nuclear envelope protein 1)
- TLR2 (toll like receptor 2)
- USP14 (ubiquitin specific peptidase 14)
